GO term: cap-independent translational initiation
Species: Mus musculus
Database: Gene Ontology annotations
Description: The process where translation initiation recruits the 40S ribosomal subunits in a Cap and 5' end independent fashion before an AUG codon is encountered in an appropriate sequence context to initiate mRNA or circRNA translation.
Identifier: GO:0002190
Parent terms: is a cytoplasmic translational initiation
Child terms with annotated genes: cap-independent translational initiation of linear mRNA (2)
Aspect: biological process
Evidence codes: IEA electronic annotation; ISO sequence orthology; ISS sequence or structural similarity

Genes annotated directly (1):
- Rbm4 (RNA binding motif protein 4): involved in, ISS; IEA; ISO

Further genes annotated to more specific terms (1):
- Eif4ebp1 (eukaryotic translation initiation factor 4E binding protein 1)
